# Pituitary Female 20-29

Organism: Homo sapiens
Source: Enrichr library GTEx Tissues V8 2023
Set type: genes expressed above or below average in a tissue or tissue sample
Resource: https://gtexportal.org/home/

Up-regulated or higher (100):
- CHST8 (carbohydrate sulfotransferase 8)
- RAX (retina and anterior neural fold homeobox)
- ZFR2 (zinc finger RNA binding protein 2)
- TGFBR3L (transforming growth factor beta receptor 3 like)
- CDRT4 (CMT1A duplicated region transcript 4)
- CXXC4 (CXXC finger protein 4)
- C14orf39 (chromosome 14 open reading frame 39)
- OR13C2 (olfactory receptor family 13 subfamily C member 2)
- REC8 (REC8 meiotic cohesin complex component)
- PHF21B (PHD finger protein 21B)
- NXF2B (nuclear RNA export factor 2B)
- MYO16 (myosin XVI)
- IGSF1 (immunoglobulin superfamily member 1)
- TPH2 (tryptophan hydroxylase 2)
- RAB3B (RAB3B, member RAS oncogene family)
- RAB36 (RAB36, member RAS oncogene family)
- HTATSF1 (HIV-1 Tat specific factor 1)
- C2orf15 (chromosome 2 open reading frame 15)
- ARC (activity regulated cytoskeleton associated protein)
- LHB (luteinizing hormone subunit beta)
- RNF224 (ring finger protein 224)
- GNRHR (gonadotropin releasing hormone receptor)
- GCK (glucokinase)
- OR13C9 (olfactory receptor family 13 subfamily C member 9)
- ZNF10 (zinc finger protein 10)
- CNGA3 (cyclic nucleotide gated channel subunit alpha 3)
- ZBTB8B (zinc finger and BTB domain containing 8B)
- IQCJ (IQ motif containing J)
- UGT2A1 (UDP glucuronosyltransferase family 2 member A1 complex locus)
- OSTCP2 (oligosaccharyltransferase complex subunit pseudogene 2)
- SIX6 (SIX homeobox 6)
- INSM1 (INSM transcriptional repressor 1)
- NNAT (neuronatin)
- CGA (glycoprotein hormones, alpha polypeptide)
- ZP1 (zona pellucida glycoprotein 1)
- COL22A1 (collagen type XXII alpha 1 chain)
- MYO15A (myosin XVA)
- ARHGAP36 (Rho GTPase activating protein 36)
- C21orf58 (chromosome 21 open reading frame 58)
- DGKK (diacylglycerol kinase kappa)
- FICD (FIC domain protein adenylyltransferase)
- POU1F1 (POU class 1 homeobox 1)
- NEUROD4 (neuronal differentiation 4)
- TBX19 (T-box transcription factor 19)
- GAGE10 (G antigen 10)
- GPR50 (G protein-coupled receptor 50)
- COL9A2 (collagen type IX alpha 2 chain)
- FBXO16 (F-box protein 16)
- PCDHB1 (protocadherin beta 1)
- NAALAD2 (N-acetylated alpha-linked acidic dipeptidase 2)
- CSHL1 (chorionic somatomammotropin hormone like 1)
- TCP11X1 (t-complex 11 family, X-linked 1)
- PROP1 (PROP paired-like homeobox 1)
- POMC (proopiomelanocortin)
- GHSR (growth hormone secretagogue receptor)
- DEFB135 (defensin beta 135)
- PRL (prolactin)
- DMRTC1B (DMRT like family C1B)
- PRLHR (prolactin releasing hormone receptor)
- NTS (neurotensin)
- GPR61 (G protein-coupled receptor 61)
- CSH2 (chorionic somatomammotropin hormone 2)
- PCSK1N (proprotein convertase subtilisin/kexin type 1 inhibitor)
- GDF5 (growth differentiation factor 5)
- FOXO6 (forkhead box O6)
- UNC79 (unc-79 subunit of NALCN channel complex)
- SCG5 (secretogranin V)
- MDK (midkine)
- KSR2 (kinase suppressor of ras 2)
- OR10G3 (olfactory receptor family 10 subfamily G member 3)
- TMEM244 (transmembrane protein 244)
- UGT2A2 (UDP glucuronosyltransferase family 2 member A2)
- AHI1 (Abelson helper integration site 1)
- LHX3 (LIM homeobox 3)
- TRHR (thyrotropin releasing hormone receptor)
- GALR1 (galanin receptor 1)
- CRHR2 (corticotropin releasing hormone receptor 2)
- CUL7 (cullin 7)
- AIPL1 (AIP like 1 HSP90 co-chaperone)
- VWA5B1 (von Willebrand factor A domain containing 5B1)
- VWA7 (von Willebrand factor A domain containing 7)
- GPR68 (G protein-coupled receptor 68)
- BAIAP3 (BAI1 associated protein 3)
- GH1 (growth hormone 1)
- ASIC4 (acid sensing ion channel subunit family member 4)
- CFAP47 (cilia and flagella associated protein 47)
- CHGB (chromogranin B)
- VWA3A (von Willebrand factor A domain containing 3A)
- SIX3 (SIX homeobox 3)
- PCDH15 (protocadherin related 15)
- TCP11X2 (t-complex 11 family, X-linked 2)
- PLD3 (phospholipase D family member 3)
- EPCIP (exosomal polycystin 1 interacting protein)
- ASCL1 (achaete-scute family bHLH transcription factor 1)
- GJB7 (gap junction protein beta 7)
- GNB3 (G protein subunit beta 3)
- MSI1 (musashi RNA binding protein 1)
- RAX2 (retina and anterior neural fold homeobox 2)
- TAC4 (tachykinin precursor 4)
- RIIAD1 (regulatory subunit of type II PKA R-subunit domain containing 1)
